# immunodeficiency 73b with defective neutrophil chemotaxis and lymphopenia

Organism: Xenopus laevis
Source: Alliance of Genome Resources disease annotations
Evidence codes: IEA electronic annotation

A combined immunodeficiency characterized by onset of recurrent infections in infancy or early childhood and variable immune system abnormalities including B- and T-cell lymphopenia, decreased immunoglobulin subsets, decreased TCR excision circles and dysfunctional T cells, decreased NK cells, neutropenia, and impaired neutrophil chemotaxis that has material basis in heterozygous gain-of-function mutation in the RAC2 gene on chromosome 22q13.1.

Associated genes (2):
- rac2.S (Rac family small GTPase 2 S homeolog): implicated via orthology, IEA based on RAC2 (Hsa)
- rac2.L (Rac family small GTPase 2 L homeolog): implicated via orthology, IEA based on RAC2 (Hsa)

Identifier: DOID:0112061
Synonyms: IMD73B; Immunodeficiency 73B
Parent terms: is a autosomal dominant disease; is a combined immunodeficiency
